Organism: Mus musculus
Source: Enrichr library Allen Brain Atlas 10x scRNA 2021
Set type: marker genes of a cell type
Resource: https://portal.brain-map.org/

Up-regulated or higher (28):
Dusp26, Sema3a, Arrb1, Fez1, Lgals1, Gnai2, Dleu7, Tmem126a, Lurap1l, Bcl9, Adcyap1r1, Nrip1, Daam1, Wbp1l, Sptb, Masp1, Shroom2, Slc9a6, Csdc2, Podxl2, Eef1e1, Gm16083, Ifitm10, Kcnk3, Man2a2,
Gsdme, Slitrk3, Sh3kbp1

Down-regulated or lower (16):
- Dmd (dystrophin, muscular dystrophy)
- Sphkap (SPHK1 interactor, AKAP domain containing)
- Nrcam (neuronal cell adhesion molecule)
- Csmd3 (CUB and Sushi multiple domains 3)
- Cdkl5 (cyclin dependent kinase like 5)
- Fam81a (family with sequence similarity 81, member A)
- Baiap2 (brain-specific angiogenesis inhibitor 1-associated protein 2)
- Cadm1 (cell adhesion molecule 1)
- Lrrtm3 (leucine rich repeat transmembrane neuronal 3)
- Fry (FRY microtubule binding protein)
- Camk2a (calcium/calmodulin-dependent protein kinase II alpha)
- Nmnat2 (nicotinamide nucleotide adenylyltransferase 2)
- Dpp10 (dipeptidylpeptidase 10)
- Ntrk3 (neurotrophic tyrosine kinase, receptor, type 3)
- Pcsk2 (proprotein convertase subtilisin/kexin type 2)
- Phactr1 (phosphatase and actin regulator 1)

Set: Mouse 85 Sst
